# GOBP_CELLULAR_COMPONENT_MAINTENANCE

Organism: Homo sapiens
Source: MSigDB 2026.2.Hs, GO biological process

cellular component maintenance

Members (86):
- PLEKHA7 (pleckstrin homology domain containing A7)
- VPS35 (VPS35 retromer complex component)
- PLXNA4 (plexin A4)
- TANC2 (tetratricopeptide repeat, ankyrin repeat and coiled-coil containing 2)
- PRNP (prion protein (Kanno blood group))
- KIFC3 (kinesin family member C3)
- SYNGAP1 (synaptic Ras GTPase activating protein 1)
- CADM1 (cell adhesion molecule 1)
- FCGR2B (Fc gamma receptor IIb)
- DLG3 (discs large MAGUK scaffold protein 3)
- CFL1 (cofilin 1)
- CBLN1 (cerebellin 1 precursor)
- INSR (insulin receptor)
- F2R (coagulation factor II thrombin receptor)
- MIR30B (microRNA 30b)
- CSMD2 (CUB and Sushi multiple domains 2)
- ZNF804A (zinc finger protein 804A)
- F2RL1 (F2R like trypsin receptor 1)
- CLDN3 (claudin 3)
- NEDD9 (neural precursor cell expressed, developmentally down-regulated 9)
- OPHN1 (oligophrenin 1)
- CAMSAP3 (calmodulin regulated spectrin associated protein family member 3)
- FERMT2 (FERM domain containing kindlin 2)
- DCTN1 (dynactin subunit 1)
- INAVA (innate immunity activator)
- TREM2 (triggering receptor expressed on myeloid cells 2)
- PCLO (piccolo presynaptic cytomatrix protein)
- CLDN1 (claudin 1)
- C1QL3 (complement C1q like 3)
- APOE (apolipoprotein E)
- RIMS2 (regulating synaptic membrane exocytosis 2)
- APPL1 (adaptor protein, phosphotyrosine interacting with PH domain and leucine zipper 1)
- PRTN3 (proteinase 3)
- CBLN3 (cerebellin 3 precursor)
- ZMYND8 (zinc finger MYND-type containing 8)
- GIT1 (GIT ArfGAP 1)
- GRIN2B (glutamate ionotropic receptor NMDA type subunit 2B)
- AFDN (afadin, adherens junction formation factor)
- RIMS1 (regulating synaptic membrane exocytosis 1)
- DLG2 (discs large MAGUK scaffold protein 2)
- ERC1 (ELKS/RAB6-interacting/CAST family member 1)
- BSN (bassoon presynaptic cytomatrix protein)
- C1QTNF3 (C1q and TNF related 3)
- TPRN (taperin)
- FYN (FYN proto-oncogene, Src family tyrosine kinase)
- GRN (granulin precursor)
- ERC2 (ELKS/RAB6-interacting/CAST family member 2)
- PKP1 (plakophilin 1)
- PARD6A (par-6 family cell polarity regulator alpha)
- DSP (desmoplakin)
- PICK1 (protein interacting with PRKCA 1)
- C1QL1 (complement C1q like 1)
- SDF4 (stromal cell derived factor 4)
- C1QL2 (complement C1q like 2)
- IGF1R (insulin like growth factor 1 receptor)
- ITGA3 (integrin subunit alpha 3)
- RIMS3 (regulating synaptic membrane exocytosis 3)
- PPFIA2 (PPFI scaffold protein A2)
- SORT1 (sortilin 1)
- DSC1 (desmocollin 1)
- MTSS1 (MTSS I-BAR domain containing 1)
- ITGB3 (integrin subunit beta 3)
- WHRN (whirlin)
- KIRREL1 (kirre like nephrin family adhesion molecule 1)
- DLG1 (discs large MAGUK scaffold protein 1)
- CLRN2 (clarin 2)
- NLGN2 (neuroligin 2)
- CBLN4 (cerebellin 4 precursor)
- RAPSN (receptor associated protein of the synapse)
- DLG4 (discs large MAGUK scaffold protein 4)
- INS (insulin)
- CSF1R (colony stimulating factor 1 receptor)
- MTMR2 (myotubularin related protein 2)
- ABHD17B (abhydrolase domain containing 17B, depalmitoylase)
- CD177 (CD177 molecule)
- CNTNAP1 (contactin associated protein 1)
- CBLN2 (cerebellin 2 precursor)
- TJP1 (tight junction protein 1)
- PRICKLE1 (prickle planar cell polarity protein 1)
- LNPK (lunapark, ER junction formation factor)
- GRIN3A (glutamate ionotropic receptor NMDA type subunit 3A)
- SHANK1 (SH3 and multiple ankyrin repeat domains 1)
- ARF6 (ARF GTPase 6)
- C1QL4 (complement C1q like 4)
- APP (amyloid beta precursor protein)
- HOMER1 (homer scaffold protein 1)

Exact source: GO:0043954
